Organism: Caenorhabditis elegans
Source: Alliance of Genome Resources disease annotations
Evidence codes: IEA electronic annotation

Associated genes (1):
- col-121 (Nematode cuticle collagen N-terminal domain-containing protein): implicated via orthology, IEA based on COL11A2 (Hsa)

Disease: fibrochondrogenesis 2
A fibrochondrogenesis that has material basis in homozygous or heterozygous mutation in the COL11A2 gene on chromosome 6p21.3.
Identifier: DOID:0080673
Synonyms: FBCG2
Parent terms: is a autosomal dominant disease; is a autosomal recessive disease; is a fibrochondrogenesis
